Thyroid_Fontaine09_103genes
Homo sapiens, GeneSigDB

Table 5. Cross validated differential genes from the two main datasets (n = 104).

Tissue: Thyroid
Study organism: Human
Platform: Custom cDNA Array
Source paper: PMID 19893615, Table51

Genes (102):
- SDHA (succinate dehydrogenase complex flavoprotein subunit A)
- IGF2BP2 (insulin like growth factor 2 mRNA binding protein 2)
- GLT8D2 (glycosyltransferase 8 domain containing 2)
- MRPS11 (mitochondrial ribosomal protein S11)
- S100A11 (S100 calcium binding protein A11)
- APOE (apolipoprotein E)
- F5 (coagulation factor V)
- MGAT3 (beta-1,4-mannosyl-glycoprotein 4-beta-N-acetylglucosaminyltransferase)
- ITGB7 (integrin subunit beta 7)
- PRUNE1 (prune exopolyphosphatase 1)
- ECI1 (enoyl-CoA delta isomerase 1)
- CA11 (carbonic anhydrase 11 (inactive))
- FAM111A (FAM111 trypsin like peptidase A)
- IRF9 (interferon regulatory factor 9)
- CDH16 (cadherin 16)
- IL11RA (interleukin 11 receptor subunit alpha)
- FCGBP (Fc gamma binding protein)
- CLDN1 (claudin 1)
- MAPRE2 (microtubule associated protein RP/EB family member 2)
- LAMB3 (laminin subunit beta 3)
- ARMCX3 (armadillo repeat containing X-linked 3)
- DUS4L (dihydrouridine synthase 4 like)
- BID (BH3 interacting domain death agonist)
- FRMD4B (FERM domain containing 4B)
- TIMP3 (TIMP metallopeptidase inhibitor 3)
- GALNT7 (polypeptide N-acetylgalactosaminyltransferase 7)
- MFAP3L (microfibril associated protein 3 like)
- APLP2 (amyloid beta precursor like protein 2)
- DIO1 (iodothyronine deiodinase 1)
- HRK (harakiri, BCL2 interacting protein)
- CASP10 (caspase 10)
- FAM174B (family with sequence similarity 174 member B)
- MRC2 (mannose receptor C-type 2)
- CITED1 (Cbp/p300 interacting transactivator with ED-rich tail 1)
- MCOLN1 (mucolipin TRP cation channel 1)
- DCN (decorin)
- DPP4 (dipeptidyl peptidase 4)
- S100A4 (S100 calcium binding protein A4)
- ABCC3 (ATP binding cassette subfamily C member 3)
- MATN2 (matrilin 2)
- CKS2 (CDC28 protein kinase regulatory subunit 2)
- NTRK2 (neurotrophic receptor tyrosine kinase 2)
- DEPTOR (DEP domain containing MTOR interacting protein)
- ROR2 (ROR family WNT receptor 2)
- GJA1 (gap junction protein alpha 1)
- ESRRG (estrogen related receptor gamma)
- DEFB1 (defensin beta 1)
- COMT (catechol-O-methyltransferase)
- ALDH1A3 (aldehyde dehydrogenase 1 family member A3)
- AC008074.1
- HMGB2 (high mobility group box 2)
- CD58 (CD58 molecule)
- SCEL (sciellin)
- HBA1 (hemoglobin subunit alpha 1)
- PAX8 (paired box 8)
- STAT1 (signal transducer and activator of transcription 1)
- HSD17B6 (hydroxysteroid 17-beta dehydrogenase 6)
- NIPAL3 (NIPA like domain containing 3)
- SLPI (secretory leukocyte peptidase inhibitor)
- HEXIM1 (HEXIM P-TEFb complex subunit 1)
- QPCT (glutaminyl-peptide cyclotransferase)
- ODAM (odontogenic, ameloblast associated)
- CFD (complement factor D)
- PLCG2 (phospholipase C gamma 2)
- NOTCH2 (notch receptor 2)
- SF3B1 (splicing factor 3b subunit 1)
- CAMK2N1 (calcium/calmodulin dependent protein kinase II inhibitor 1)
- ST6GALNAC2 (ST6 N-acetylgalactosaminide alpha-2,6-sialyltransferase 2)
- GFPT2 (glutamine--fructose-6-phosphate transaminase 2)
- PDLIM1 (PDZ and LIM domain 1)
- TESC (tescalcin)
- TIAM1 (TIAM Rac1 associated GEF 1)
- ID1 (inhibitor of DNA binding 1)
- DOK5 (docking protein 5)
- SLC4A4 (solute carrier family 4 member 4)
- DCXR (dicarbonyl and L-xylulose reductase)
- PDGFRL (platelet derived growth factor receptor like)
- TSHR (thyroid stimulating hormone receptor)
- ISG20 (interferon stimulated exonuclease gene 20)
- ZNF76 (zinc finger protein 76)
- APOD (apolipoprotein D)
- AHNAK (AHNAK nucleoprotein)
- COL8A2 (collagen type VIII alpha 2 chain)
- HNRNPA3 (heterogeneous nuclear ribonucleoprotein A3)
- PBXIP1 (PBX homeobox interacting protein 1)
- HLA-C (major histocompatibility complex, class I, C)
- HBB (hemoglobin subunit beta)
- CDH3 (cadherin 3)
- KLK2 (kallikrein related peptidase 2)
- SASH1 (SAM and SH3 domain containing 1)
- NRIP1 (nuclear receptor interacting protein 1)
- PSAT1 (phosphoserine aminotransferase 1)
- MDK (midkine)
- CD55 (CD55 molecule (Cromer blood group))
- CRABP1 (cellular retinoic acid binding protein 1)
- PITPNC1 (phosphatidylinositol transfer protein cytoplasmic 1)
- CLGN (calmegin)
- SEMA4D (semaphorin 4D)
- DUSP5 (dual specificity phosphatase 5)
- TIMP1 (TIMP metallopeptidase inhibitor 1)
- FOXO1 (forkhead box O1)
- RPS6KA5 (ribosomal protein S6 kinase A5)
